panic disorder
Homo sapiens, Alliance of Genome Resources disease annotations

An anxiety disorder that is characterized by unexpected and repeated episodes of intense fear accompanied by physical symptoms that may include chest pain, heart palpitations, shortness of breath, dizziness, or abdominal distress.

Identifier: DOID:594
Synonyms: panic anxiety syndrome; Panic Attack; Panic Attacks; Panic Disorders
Parent terms: is a anxiety disorder
Evidence codes: IAGP association of genotype and phenotype; IEA electronic annotation

Associated genes (9):
- HTR1A (5-hydroxytryptamine receptor 1A): implicated, IAGP PMID:20817074 | implicated via orthology, IEA based on Htr1a (Rno)
- TPH2 (tryptophan hydroxylase 2): marker via orthology, IEA based on Tph2 (Rno) | implicated, IAGP PMID:17123728
- MBL2 (mannose binding lectin 2): implicated, IAGP PMID:24856568
- CRH (corticotropin releasing hormone): implicated, IAGP PMID:14675801
- NPSR1 (neuropeptide S receptor 1): implicated, IAGP PMID:20705147
- MAOA (monoamine oxidase A): implicated, IAGP PMID:15670397
- CCKBR (cholecystokinin B receptor): implicated, IAGP PMID:15354400
- MANEA (mannosidase endo-alpha): implicated, IAGP PMID:24473444
- NPS (neuropeptide S): implicated, IAGP PMID:20705147
